Organism: Caenorhabditis elegans
Source: Alliance of Genome Resources curated wild-type expression

Genes expressed here (1):
- lin-42 (PAS domain-containing protein;Period protein homolog lin-42): (Nematoda Life Stage, in situ reporter) PMID:10550049

Structure: V2L.pppp
post-embryonic cell of pedigree V2L.pppp
Identifier: WBbt:0007410
Parent terms: is a post-embryonic cell
